GO term: distal tubule development
Species: Macaca mulatta
Database: Gene Ontology annotations
Description: The process whose specific outcome is the progression of the distal tubule over time, from its formation to the mature structure. In mammals, the distal tubule is a nephron tubule that begins at the macula densa and extends to the connecting tubule.
Identifier: GO:0072017
Parent terms: is a nephron tubule development
Child terms with annotated genes: thick ascending limb development (1); distal convoluted tubule development (2); distal tubule morphogenesis (3); metanephric distal tubule development (4)
Aspect: biological process
Evidence codes: IEA electronic annotation; ISS sequence or structural similarity

Genes annotated directly (3):
- JAG1 (jagged canonical Notch ligand 1): involved in, IEA
- NOTCH1 (notch receptor 1): involved in, IEA
- TFAP2B (transcription factor AP-2 beta): involved in, IEA; ISS

Further genes annotated to more specific terms (6):
- CALB1 (calbindin 1)
- KLHL3 (kelch like family member 3)
- PKD1 (polycystin 1, transient receptor potential channel interacting)
- PKD2 (polycystin 2, transient receptor potential cation channel)
- UMOD (uromodulin)
- WNK4 (WNK lysine deficient protein kinase 4)
